Gene set: 1-alkyl-2-acetylglycerophosphocholine esterase complex
Species: Homo sapiens
Database: Enrichr library Jensen COMPARTMENTS
Set type: proteins located in a subcellular compartment
Resource: http://compartments.jensenlab.org/

Genes (42):
NDE1 GPSM2 CCND2 DCX PAFAH1B1 CP PRDX1 PAFAH1B3 PLA2G1B PLA2G2D PCLAF NTN1 LPA CDK5 PLA2G2A APOC3 LRP8 CRP PAFAH2 CCL2 PON1 AHSG RELN PLA2G6 CHD1L
NUDC APOBEC1 APOB FSTL3 DMPK YWHAE RNF19A RPL35A VLDLR WNT7B PAFAH1B2 NDEL1 COG2 SFTPA2 SFTPA1 CYP2C9 PLA2G7
